membrane depolarization
Bos taurus, Gene Ontology annotations

The process in which membrane potential decreases with respect to its steady-state potential, usually from negative potential to a more positive potential. For example, the initial depolarization during the rising phase of an action potential is in the direction from the negative steady-state resting potential towards the positive membrane potential that will be the peak of the action potential.

Identifier: GO:0051899
Parent terms: is a regulation of membrane potential
Child terms with annotated genes: membrane depolarization during action potential (16)
Aspect: biological process
Evidence codes: IBA biological aspect of ancestor; IEA electronic annotation; ISS sequence or structural similarity

Genes annotated directly (1):
- SLC6A4 (solute carrier family 6 member 4): involved in, ISS

Genes annotated directly: involved in, IBA (13):
- CHRNA1 (cholinergic receptor nicotinic alpha 1 subunit)
- CHRNA10 (cholinergic receptor nicotinic alpha 10 subunit)
- CHRNA2 (cholinergic receptor nicotinic alpha 2 subunit)
- CHRNA3 (cholinergic receptor nicotinic alpha 3 subunit)
- CHRNA4 (cholinergic receptor nicotinic alpha 4 subunit)
- CHRNA5 (cholinergic receptor nicotinic alpha 5 subunit)
- CHRNA6 (cholinergic receptor nicotinic alpha 6 subunit)
- CHRNB1 (cholinergic receptor nicotinic beta 1 subunit)
- CHRNB3 (cholinergic receptor nicotinic beta 3 subunit)
- CHRNB4 (cholinergic receptor nicotinic beta 4 subunit)
- CHRND (cholinergic receptor nicotinic delta subunit)
- CHRNE (cholinergic receptor nicotinic epsilon subunit)
- CHRNG (cholinergic receptor nicotinic gamma subunit)

Genes annotated directly: involved in, IEA (6):
ASIC3, CHRNA9, CNGB1, P2RX4, SCN3B, SCN5A

Further genes annotated to more specific terms (14):
SCN2A, KCNH2, TRPM4, SCN2B, SCN1A, YWHAH, SCN4B, SCN11A, CACNA1D, SCN1B, CACNA2D1, SCN4A, HCN4, SCN10A
